Gene list: TOM22
Species: Saccharomyces cerevisiae
Database: YeastEnrichr library PPI Hubs BioGRID 2018
Set type: interaction partners of the named gene

Genes (51):
- CKA1 (casein kinase 2 catalytic subunit CKA1)
- POR1 (porin POR1)
- TIM21 (Tim21p)
- SLF1 (Slf1p)
- SAM50 (SAM complex subunit SAM50)
- NCU02250
- TOM5 (Tom5p)
- TOM70 (protein channel TOM70)
- LDO16 (Ldo16p)
- UPS2 (Ups2p)
- HRR25 (serine/threonine protein kinase HRR25)
- SAM35 (SAM complex subunit SAM35)
- MIA40 (Mia40p)
- HSP82 (Hsp90 family chaperone HSP82)
- SYM1 (ethanol metabolism protein)
- TIM10 (protein transporter TIM10)
- PEX34 (Pex34p)
- TOM7 (Tom7p)
- PSD1 (phosphatidylserine decarboxylase 1)
- TOM40 (TOM complex pore protein TOM40)
- PAM18 (Pam18p)
- SBP1 (Sbp1p)
- DAP1 (Dap1p)
- PRKACA
- TOM22 (Tom22p)
- TOM20 (TOM complex receptor protein TOM20)
- SAM37 (SAM complex subunit SAM37)
- ATP2 (F1F0 ATP synthase subunit beta)
- NSG1 (Nsg1p)
- TOM1 (E3 ubiquitin-protein ligase TOM1)
- TIM50 (protein translocase subunit TIM50)
- CCR4 (CCR4-NOT core exoribonuclease subunit CCR4)
- CKA2 (casein kinase 2 catalytic subunit CKA2)
- TIM44 (protein translocase subunit TIM44)
- TIM22 (translocation channel protein TIM22)
- PUF3 (mRNA-binding protein PUF3)
- MDM10 (Mdm10p)
- PEX13 (peroxin PEX13)
- UGO1 (mitofusin complex protein UGO1)
- DHH1 (DExD/H-box ATP-dependent RNA helicase DHH1)
- BFR1 (Bfr1p)
- ERG6 (sterol 24-C-methyltransferase)
- MIC60 (Mic60p)
- PLN1 (Pln1p)
- PAT1 (deadenylation-dependent mRNA-decapping factor PAT1)
- BCS1 (bifunctional AAA family ATPase chaperone/translocase BCS1)
- NAB2 (mRNA-binding protein NAB2)
- PAM16 (import motor complex subunit PAM16)
- OM45 (Om45p)
- TIM23 (protein transporter TIM23)
- TPK1 (cAMP-dependent protein kinase catalytic subunit TPK1)
